Phenotype: mandibular neural crest
Species: Danio rerio
Database: ZFIN single-gene phenotypes, by affected structure or process
Description: Cranial neural crest that migrates into the mandibular arch.
Identifier: ZFA:0007064
Parent terms: is a cranial neural crest; part of neural crest hindbrain
Aspect: zebrafish anatomy

Genes whose perturbation gives this phenotype (1):
- tdgf1 (teratocarcinoma-derived growth factor 1): (fused with hyoid neural crest) tdgf1<unspecified/unspecified> ZDB-PUB-001017-2
